Organism: Bos taurus
Source: Gene Ontology annotations
Aspect: biological process
Evidence codes: IBA biological aspect of ancestor; IDA direct assay; IEA electronic annotation; ISS sequence or structural similarity

Genes annotated directly (4):
- ITGB1BP1 (integrin subunit beta 1 binding protein 1): involved in, ISS
- MAPKAPK2 (MAPK activated protein kinase 2): involved in, IBA
- PLCG1 (phospholipase C gamma 1): involved in, IDA (occurs in aortic endothelial cell) PMID:17178724
- SHC1 (SHC adaptor protein 1): involved in, IDA (occurs in aortic endothelial cell) PMID:17178724

Genes annotated directly: involved in, IEA (11):
- ANXA1 (annexin A1)
- DAB2IP (DAB2 interacting protein)
- ERN1 (endoplasmic reticulum to nucleus signaling 1)
- FLT1 (fms related receptor tyrosine kinase 1)
- GAS1 (growth arrest specific 1)
- HSPB1 (heat shock protein family B (small) member 1)
- KDR (kinase insert domain receptor)
- NOTCH1 (notch receptor 1)
- PRKD1 (protein kinase D1)
- PRKD2 (protein kinase D2)
- SPRY2 (sprouty RTK signaling antagonist 2)

Further genes annotated to more specific terms (12):
- FLT4 (fms related receptor tyrosine kinase 4)
- FOXC1 (forkhead box C1)
- NRP1 (neuropilin 1)
- NRP2 (neuropilin 2)
- NUS1 (NUS1 dehydrodolichyl diphosphate synthase subunit)
- PDGFRB (platelet derived growth factor receptor beta)
- PGF (placental growth factor)
- PIK3CA (phosphatidylinositol-4,5-bisphosphate 3-kinase catalytic subunit alpha)
- PIK3CD (phosphatidylinositol-4,5-bisphosphate 3-kinase catalytic subunit delta)
- RELA (RELA proto-oncogene, NF-kB subunit)
- VEGFA
- VEGFB

GO term: cellular response to vascular endothelial growth factor stimulus
Any process that results in a change in state or activity of a cell (in terms of movement, secretion, enzyme production, gene expression, etc.) as a result of a vascular endothelial growth factor stimulus.
Identifier: GO:0035924
Synonyms: cellular response to vascular endothelial growth factor; cellular response to VEGF
Parent terms: is a cellular response to growth factor stimulus
Child terms with annotated genes: vascular endothelial growth factor signaling pathway (14)
